Disease: Fungal keratitis
Species: Homo sapiens
Database: DisGeNET, all sources
UMLS: C1262117
Class: Disease or Syndrome

Score below 0.1, mostly text-mined (21):
TLR2, TLR4, CLEC4E, CLEC7A, CRK, MAPK14, ICAM1, IFNG, MMP9, MAPK1, CCL2, TGFB1, AIMP2, GRAP2, ISG15, AHSA1, RNF19A, POLDIP2, HEYL, CD209, OR2AG1
